Set: Loose Stool
Species: Homo sapiens
Database: Harmonizome dataset DisGeNET Gene-Phenotype Associations
Link: https://www.disgenet.org/browser/0/1/0/C2129214
Set type: phenotype
Association: gene-phenotype associations curated from genetic association studies
Measurement: genetic association by data aggregation from genome-wide association and other genetic association studies

Genes (8):
- ADGRV1 (adhesion G protein-coupled receptor V1)
- CORT (cortistatin)
- ERBB2 (erb-b2 receptor tyrosine kinase 2)
- IL1B (interleukin 1 beta)
- SLC17A5 (solute carrier family 17 member 5)
- SST (somatostatin)
- TFF3 (trefoil factor 3)
- TPH2 (tryptophan hydroxylase 2)
